Organism: Homo sapiens
Source: GTRD 20.06
Method: at least one ChIP-seq meta-cluster of the factor in the promoter, -1000 to +100 bp from the transcription start site

Bound genes (1318):
WBP4, UVSSA, DRAM1, ATG16L1, TAS1R1, ENSG00000247735, PSMG3-AS1, SNORD1C, ZFHX2, ENSG00000176700, MIRLET7I, F2RL1, CXXC1, CD27-AS1, SOCS4, CA11, MICAL3, KHSRP, MEGF8, ELF1, IER2, ZNF121, CD320, CTH, INO80B,
NIF3L1, SMARCAL1, HCG18, IER3IP1, MYH9-DT, PLEC, AC015912.3, POLR2E, C6orf89, CDCA5, ZNF598, FNIP1, ATRN, DUSP28, AL513211.1, AC118754.2, LOC124907725, LACTB2, MAP3K5, RN7SKP134, UBR5, ENSG00000234001, MRNIP, EED, GTF2IRD1P1,
SLC39A6, USP54, CYB5D2, PDK1, ENSG00000255513, ZNF668, SRP14-DT, ENSG00000262304, RPLP1, CLIC1, CAPZA2, ENSG00000255045, NSA2, POLK, CSAD, HSP90B1, ASXL2, CENPO, TRAPPC13, POLR3B, MRFAP1L2, CACNB3, PPT2-EGFL8, SNX13, BAZ2A,
CAPN2, PDAP1, FOXP2, SLC25A39, IPO4, DACT3-AS1, CFL1, ZC3HC1, CRYZ, UBE2V1, RAPGEF6, ENSG00000216331, ZNF860, PPP1R13L, FAM222B, LETM1, NDC80, BBS9, GTF3C5, AC015849.2, KLF7, STX18, PCNX3, PAN2, MIR200CHG,
UBN2, AL365436.2, RAP1GDS1, RPL7A, OGFOD1, DPP8, PSMB7, HILPDA, IQCH, ANKMY2, SAP30L, AAGAB, ENSG00000181135, INKA2, ALDH4A1, AC012313.9, MIR584, ZNF8-DT, HECTD4, KHDRBS1, TUG1, KCTD21-AS1, ENSG00000249345, SF3B3, PARP3,
MYH9, TTPAL, SLC25A3, SELENOK, GABPB1, CLCN3, C3orf52, PPME1, SERAC1, KCTD13, ENSG00000255339, LINC02363, AC012150.1, MIR4453HG, CNOT8, UBE2L3, SCP2, CFAP298, DDX49, CCDC137, CLHC1, ZNF524, RETREG2, HSPA8, TRPM6,
PPP6C, LIMA1, PPT1, STK4, PAWR, AC004803.1, ZFAS1, ZZEF1, RNU6-2, GMCL1, CYP51A1, MRPL45, NIT1, ENSG00000233937, SNHG15, LTBP4, PC, ENSG00000272195, RNY3, SHLD3, C2CD3, NBEAL1, EML6, NBPF1, CIAO2B,
ZNFX1, HINT1, METTL4, VAV2, ARL2BP, CEP70, ZNF740, FZD4-DT, SLC4A1AP, TFCP2, CRTAP, VWDE, ATP1A1-AS1, SNRNP200, SRP54, TMEM184A, MIR762HG, ALDH7A1, CSTF3-DT, GCC2-AS1, YEATS4, CRAT, RNU6ATAC, MAPK6-DT, FOS,
AKAP19, ENSG00000197182, RNU5A-1, DOLK, MRPL51, TDRD3, RCOR3, ENSG00000261002, RNF111, CDK13, ENSG00000245750, MCM7, CTNNBL1, HAUS5, ARFIP2, NMRAL1, ENSG00000228782, CCDC6, SUPT3H, PLCXD2, CENPQ, SMARCA2, ARMC10, GSS, MRPS27,
USP35, KNTC1, MIR200C, GAR1-DT, RFX3, CHRAC1, CBX3, LAMA3, WDR27, EPB41L5, SEC22C, ZNF74, FHIP1B, TMEM143, RAD1, DDX11-AS1, SNRPA, NUDT6, ATP6V1D, PMS2, RANBP3-DT, ENSG00000179038, EIF3G, ENSG00000180385, LRRC27,
GGA3, AL627171.1, FGFR1OP2, TRNAU1AP, CFAP298-TCP10L, STX18-AS1, PCID2, SLC12A9, RNU4-2, NDUFS3, AC068724.1, LUC7L2, MARCHF6, ENSG00000203761, XRCC6, SCAMP2, AL691403.2, GART, ENSG00000228015, ETFA, GGPS1, ENSG00000255198, GTF3C2, NTMT1, UBQLN1-AS1,
NDUFA13, ENSG00000261717, PSMB9, FAM168A, AL354919.2, MVB12A, CYSTM1, LRRC46, SYNGAP1, WDFY2, SEPTIN2, LARP4, MTF2, PHTF2, AP3B2, ULK3, AC092807.3, LAD1, AC005342.1, LRRC1, STX8, MAZ, SH3TC2-DT, CDH24, ELL3,
AC048341.2, CDCA3, SH3RF2, MMUT, CFLAR-AS1, AL353708.1, GCHFR, DUSP6, RNU5A-8P, TMED2, BMAL2, GTF3C2-AS2, CES2, RBBP4, RABL6, ALOXE3, ADAT1, SLC38A2-AS1, NLGN1, TMEM87A, TIMM10B, NME6, WDR12, RAD51-AS1, LRWD1,
PSMB10, TXNDC11, EPM2AIP1, SERP1, USPL1, UVRAG, UBR4, HEXB, SLFN5, MAP3K11, ACY1, CACTIN, H2AZ2, ERC1, ENSG00000237004, SPINT1, ANLN, NR2C1, LAMC2, AP001437.1, EFHC1, AMPD2, RABGAP1L, PPAN-P2RY11, MIR4757,
IL5, ENSG00000278952, MRPS18B, SPATA2, CXCL3, MIR7845, OIP5, ZDHHC12, FEM1B, ZNF180, MRNIP-DT, YDJC, RGL2, PIBF1, ANGPTL4, SMARCA4, SYNJ1, MAPK10, MIR320A, TRIM41, DDIT4, LYRM7, MEMO1, UBE4A, ARHGAP19-SLIT1,
CYB561D2, ENSG00000255507, CLASP2, AL035420.3, SWSAP1, USP3, HERC1, PIWIL4, MLH1, SLC35H1, TOMM7, TAF6L, DNAJC9-AS1, POC5, DCP1B, UBE3A, LRRC61, PTPA, CSNK1G1, VRK3, ENSG00000244879, RBM48, ALG3, PPP1R10, EIPR1,
TRIM32, SERINC3, HBS1L, TRIM29, ING1, RITA1, CPAP, MYCBPAP, RPS6KA5, RNF14, QPCTL, NUSAP1, RTCA, ARMH4, KIF26A, SPATS2L, NRP1, PFDN2, APH1A, NUBPL, EIF2S1, MIGA2, OSBPL10, ZNF8, CLIC4,
PER1, CUX1, AC242426.3, ZWINT, RNVU1-21, MYCL, ITFG2, DYRK3-AS1, AC093620.1, CWC25, SNRPD2, DDX11, RELL2, TSEN2, PSMA3-AS1, ENSG00000258325, FAR2, TAF1B, HMGA2, ENSG00000158169, SGPP1, CCDC77, CTDSPL2, CC2D2B, AC005828.4,
ENSG00000276057, ZFAND2B, FAM47E, NAA50, BIRC6, CASD1, UBE2I, ASH2L, RPL34, MAF1, AC092720.1, ENSG00000273297, TGS1, AC004771.4, ENSG00000272894, HILPDA-AS1, AC016257.1, ARHGAP19, LINC02983, PUS7L, ENSG00000232104, ATP10B, FBXO15, DESI1, STARD3NL,
MAEA, POP1, SERPINB5, SH3BGRL3, SETD1A, GANC, MIR3651, KPNA3, LOC100422399, POLG, H2AC6, TRIM7, FIGNL1, COG2, GPRC5A, WASHC5, UGGT1, MRPL4, CARD19, RDH11, TPK1, SSBP1, PNKP, ENSG00000263020, POLR1G,
ENSG00000235013, NSMCE2, DYRK3, ENSG00000276664, SHPK, ZMAT5, METTL1, ENSG00000231170, SNORD95, AC010319.3, AAMDC, LINC03014, CDON, MINDY2, TAF15, SLC16A6, EIF3H, PSD, WASF2, IER3, TMEM161B-DT, AC004895.1, FAM111A-DT, TAPBPL, SMKR1,
ZC3H12D, RNASEH2A, UNC5B-AS1, RNF34, SLC35D3, RAD50, LYPD5, BDP1, GAS2L3, NEK8, MRPS10, DLL4, CTNS, COX19, ELOVL1, STK4-DT, CEP95, PRSS3, DYNLL1, TRMO, ATP5F1D, NUDT21, SUPT4H1, RPL39L, AFG1L,
GABARAP, USP53, MCCC1, RANBP3, PCF11, POM121, SMG7-AS1, IFRD1, WASF1, CABYR, MATCAP2, B9D2, RRP9, AC074212.1, TMEM248, PHAX, ZNF839, PTGES3, TMEM9B, FDXR, UTP11, RPL34-DT, ANKHD1-EIF4EBP3, CORO7-PAM16, INKA2-AS1,
AMN1-AS1, LINC02453, POLR3D, LINC01730, STN1, EGR1, ENSG00000213594, ALDH1A3-AS1, ENSG00000251131, PPP6R1, NR1H3, ZNF79, ENSG00000273184, IMMT, TRIM39, C6orf120, WDR55, AL034428.1, KDM2B, MYO9A, ENSG00000281808, ALG8, LOC124900192, CDK4, ATP8B1,
ATAD5, ENSG00000250634, DNAJC10, PSMD7-DT, SLC39A9, PTPN13, AC009309.1, HTT, PMS2P3, MTR, POLG-DT, PPM1H, PPP2R5E, SACK1E, TMEM198B, ZNF280D, CLDN12, CNPPD1, HMGXB4, ATP5F1C, USP15, THTPA, PEX1, MICB, PEX26,
SNORA84, CYP51A1-AS1, EIF3L, MYO19, EMC3, ENSG00000259132, LOC101929270, YTHDC2, PKP4, PKM, C10orf95-AS1, TRAPPC3, RERE, CACNA2D4, DUT, ENSG00000233483, EEF1AKMT3, PIGK, MOSPD3, NCAPG2, LSM11, CHMP7, ENSG00000273217, AL355297.2, ZFP36L2,
GORASP2, COQ8A, ZNF473, ENSG00000272145, CEP89, HFM1, POLR2K, ENSG00000272752, DEPDC4, HNRNPH1, CISTR, AGR2, DMAC2, ENSA, SNORD24, CCDC32, NAA16, SCARB2, PUF60, AC242426.2, SEC31A, ENSG00000224616, BLOC1S4, YBX3, DCP2,
ENSG00000259522, MMADHC, ATP5IF1, ZWILCH, MIR4515, ACP2, BMPR1A, GNL3, CDKN1B, ALDH6A1, SPRTN, ENSG00000267278, RMDN1, PCBP2, ZNF622, TMEM91, DDX5, PLBD1, CEP120, ENSG00000274259, COA6, ARL5A, UBE2Z, KATNBL1, COMMD4,
MRPL33, ALG1, ZNF398, COX7C, TRIM25, TRA2A, RBM33, SNHG16, AC020659.2, TMEM232, RPS2, ZNHIT2, MSH5, ZNF552, ENSG00000283299, PACRG, ENSG00000236643, AC069213.1, CDC40, AC002470.1, NRBF2, GDPGP1, RPL8, ENSG00000280607, RNF216,
SNHG32, ZNF646, DNAJB9, TSLIG1, FBXO9, ENSG00000258704, ING4, HMOX2, H2AC8, DDRGK1, SYT8, NUP37, MAP3K1, APMAP, XPC, UPP1, SNORD48, PLEKHB2, YIPF3, DCAF13, ALKBH4, ENSG00000226330, LOC124900275, RNF181, EGLN2,
DACT3, ANKRD54, RAET1K, HENMT1, CCDC163, ATG4C, LTAP1, MIRLET7IHG, AC104662.2, ENAH, CACUL1, LOC124901405, ENSG00000226803, ACTMAP, AC051619.7, ENSG00000256643, TBC1D2, ENSG00000259826, LOC124903667, ARID4A, ENSG00000115239, ZBTB9, ENSG00000223478, ANKS1A, SLC17A5,
AL158152.2, EMC4, IGSF8, TTC13, AC083880.1, SDHAF1, ZSCAN2, CPSF4, FRYL, INO80E, ARHGAP32, GGA1, THAP5, WDHD1, ENSG00000259595, AGPAT5, MAPK6, CSNK2B, ZNF8-ERVK3-1, NDUFB8, RNU4-1, AF129075.2, HAUS5-DT, FBXL13, ADGRF3,
HRK, TEDC2, ARV1, ANKHD1, KIF3A, BDH1, ANKRD19P, CCNI2, ZBTB3, ANAPC5, TENT4A, GLUL, SNORA78, HDAC3, ATXN2, TMEM39B, GAPDH, PAQR4, UTP18, PEF1, AC007950.2, DAZAP2, SDCBP, CNNM2, SIDT1,
LRRC51, XPOT, ENSG00000205622, TOMM40, CUL4A, AREG, TPT1, ENSG00000257839, NUFIP2, ITFG2-AS1, UQCR10, MUS81, SF3B1, RNF38, ENSG00000272104, ZNF451, AC008897.3, CAV1, ANP32A, ENSG00000279840, GGCX, ZNF691-DT, TMEM106B, ENSG00000256164, H2BC4,
RN7SL2, AC015802.4, FBXO8, RAD52, TSPAN12, ADD3, SNORA17A, CETN3, ZNF410, LINC02482, TMEM259, PPT2, ENSG00000255966, SFMBT1, HNRNPA2B1, WEE2-AS1, ZCWPW1, ARHGEF26, TLCD1, ZFPL1, HMGCS1, LINC01465, ZZZ3, RPL31, GAR1,
ABCB10, TPX2, ATP5PD, BUD31, CILK1, CCT6B, MPV17L2, SPTAN1, GPANK1, NIPA1, TRIT1, DNAJB4, CORO7, ENSG00000258457, SECISBP2L, SORBS1, AC009961.1, IL23A, SKA2, PHLDA1, WDR38, TCF12, PLEKHH1, RAD9A, ARIH1,
KIFC2, HTRA2, PTPN23, NUDCD3, TMEM243, LOH12CR2, S100A6, MEF2C, NPRL2, LIG1, TRIM56, RMRP, SOCS7, MYO7A, ENSG00000279584, ENSG00000170919, SMG7, TUFT1, TMEM177, RAD23B, MAPT, PPP6R2, CD44, ENSG00000274760, ARHGEF26-AS1,
ATP6V1A, EEF2K, ENSG00000271002, PAXBP1-AS1, TYMP, SNHG12, FSIP1, H2AZ2-DT, PRDM1, RPS15A, MRPL58, DEPDC1B, INTS13, TSNAX-DT, CORO1C, SH3TC2, ENSG00000267282, USP42, OVCA2, MKLN1, GID8, NRAV, IMP3, PKMYT1, ENSG00000277511,
SDF2L1, RABGAP1L-DT, TMEM106C, ANXA4, SERINC5, PPIL3, CITED2, NUP50-DT, SLC12A9-AS1, NDC1, COPS2, AHSA2P, PPP1R14B-AS1, ENSG00000259467, MPDU1-AS1, MT1E, SEC24A, ENSG00000267228, TIMM21, IWS1, STARD9, ZNF212, TNPO2, DRC9, AC083843.2,
ETFBKMT, KDM3A, FOXM1, IFT172, MARCHF7, TBX6, BRIX1, SPINT1-AS1, PRRT1, SLC25A1, HOXA7, NAIF1, ANKHD1-DT, YWHAZ, MED22, CA5BP1, DNAJB12, TYW3, SKIDA1, HM13, CIB2, ERCC2, NFYC, TAFA2, ZSWIM9,
RPL37, MIR4466, ABCF1, PTPRO, FASTK, WDR81, CFAP52, CUTA, NOB1, HTT-AS, ENSG00000261423, ENSG00000188365, RPS27L, KCTD2, TSSK6, SETD5, SLC27A5, PPP1R2, MMACHC, SHOC2, ENSG00000270604, LANCL2, MCFD2, PTCD1, NTAQ1,
ARF1, CBFB, SUPT7L, ERH, NOL3, AL136301.1, BRSK2, POLR1F, PTRHD1, VILL, H2BC8, AC022509.4, AJUBA, ENSG00000279048, SUV39H2, EXOSC9, ACAD10, LINC00471, EXD1, FZD1, CARF, ERCC5, GDAP1, SETD9, ENSG00000257155,
RAD51, OS9, C1QL4, CARS2, DDB2, POLR1C, AC103952.1, CCNL1, TSNAX-DISC1, CENPL, MARK3, ATP2B1, SLC38A2, PCBP1-AS1, HNRNPAB, ADAMTS7P4, GATM, TIPIN, DDX55, ENSG00000254860, KCTD21, LINC01144, SRP14, GOT1, ETF1,
LINC01852, SNORA16A, GTF2H5, ALKBH2, LMO7, ZFAND2A-DT, AC009403.2, SPECC1, BZW2, SPAG7, DHPS, CMTR1, TMEM44, NOL8, ELP3, RNU6-8, ACTR5, TMCC3, ENSG00000223813, AC106028.4, ZNF691, DYRK1A, LMO7-AS1, OSBPL8, DNASE2,
TMED10, SCYL2, TMEM267, TBK1, ENSG00000281501, DDX54, PRKN, TP53I13, ENSG00000267475, NOLC1, SPINK4, RPS27A, SERGEF, AEN, NUP50, VEGFA, AIMP2, RBL2, RPS11, KDM1A, ENSG00000186184, ZBTB35, ENSG00000257921, APOL1, SLC38A1,
LOC124904917, ATP8B4, RABGEF1, RSRC2, MSRB2, MAD2L1BP, STAG3L5P, LSR, AC245052.1, TEFM, NDUFC2, CPNE1, CCDC107, SELENOI, RNF187, STYXL1, RIDA, AC093904.1, GFER, CCDC28A, DUT-AS1, CTDNEP1, AC135048.3, UBQLN1, ACTR3C,
BRAP, PGRMC2, SENP8, SASS6, PIGW, NOP2, MTFR2, ENSG00000258748, ENSG00000261884, SCN5A, TRIM23, IVD, SP4, RACK1, THRAP3, TPST1, NDUFC2-KCTD14, SNRPB2, ERAP1, EXOC8, INSIG1, TTC41P, ENSG00000271853, ZFAND2A, CLNS1A,
CHP1, MIR22HG, PSMG3, SNHG17, PBRM1, RAB6A, LIN52, NOL9, SBF2-AS1, CNBP, TOMM22, PRPSAP1, CSNK1D, ABCB8, CEP44, DRG2, AKT2, FAAP24, TMEM128, CD109, RBM12, UBAP2L, TRMT13, MRPS7, ATAD2,
AL354707.1, CRYBB2P1, MDH2, DPF2, AC009133.2, RPL23A, PPP1R14B, ATAD3A, INO80B-WBP1, ORC2, KRR1, UBP1, PRR11, ATOSA, ZNF692, PRPF38B, MBTD1, PPAN, AUP1, GSTCD, PIAS4, CERS6, RBL1, FLAD1, SNORD12C,
PTPN23-DT, SYNGR4, HYAL2, ENSG00000232912, AMN1, ENSG00000279140, TMEM39A, CDC42SE1, CCDC28A-AS1, ENSG00000244649, RPS9, FRMD3, MPV17, NAMPT, PRKAB2, C1orf198, LARP1, C6orf62, SNORD42B, SHARPIN, ENSG00000228274, CHTOP, LRP10, ENSG00000255145, TSNAX,
LZTR1, Y_RNA, ENSG00000258674, XKR9, PNKD, TAF11, TMEM115, WDR18, MCOLN1, LSM2, YARS2, HDLBP, VPS39, DYNC2I1, INTS12, ENSG00000277553, TRIM27, LTBP1, CCNDBP1, TMEM170A, PARPBP, MEAK7, ENSG00000237945, SIRAL2, TSLIG2,
BSCL2, RPL24, NFX1, KBTBD4, GPATCH11, AC021491.1, AP4M1, GTPBP2, BBIP1, MIR4727, COG4, TGDS, SEPSECS, NCAPD2, PHOSPHO1, RASGRF2, FBXW7, APRT, FIZ1, FZD4, KDM4C, NUP188, ENSG00000235790, RNF216P1, SYNJ2BP-COX16,
RBM33-DT, C1orf220, ITPR1-DT, NR4A3, PDK4, LRRC40, RPF2, GPRASP3, GOT1-DT, MIR5087, BBS4, DNAJC14, USP38, ZMYND8, ELP2, REXO2, RSF1, SH2D6

Factor: HOXC6 (homeobox C6)
